microRNA set: endochondral bone morphogenesis (GO:0060350)
Species: Homo sapiens
Database: miEAA, GO Annotations indirect mature

microRNAs (58):
- hsa-miR-4716-5p
- hsa-miR-6890-3p
- hsa-miR-93-3p
- hsa-miR-135b-5p
- hsa-miR-22-3p
- hsa-miR-181a-5p
- hsa-miR-6792-3p
- hsa-miR-20a-5p
- hsa-miR-26b-5p
- hsa-miR-27a-3p
- hsa-miR-27b-3p
- hsa-miR-103a-2-5p
- hsa-miR-4668-3p
- hsa-miR-302d-5p
- hsa-miR-519d-3p
- hsa-miR-181b-5p
- hsa-miR-135a-5p
- hsa-miR-7-5p
- hsa-miR-892c-3p
- hsa-miR-1304-3p
- hsa-miR-550b-3p
- hsa-miR-125b-5p
- hsa-miR-20b-5p
- hsa-miR-32-5p
- hsa-miR-6787-3p
- hsa-miR-19b-3p
- hsa-miR-302b-5p
- hsa-miR-4772-3p
- hsa-miR-4676-3p
- hsa-miR-548c-3p
- hsa-miR-181d-5p
- hsa-miR-106b-5p
- hsa-miR-181c-5p
- hsa-miR-302c-3p
- hsa-miR-100-3p
- hsa-miR-3615
- hsa-miR-129-5p
- hsa-miR-125b-1-3p
- hsa-miR-4693-5p
- hsa-miR-6800-3p
- hsa-miR-21-5p
- hsa-miR-19a-3p
- hsa-let-7a-5p
- hsa-miR-4705
- hsa-miR-215-5p
- hsa-miR-93-5p
- hsa-miR-4691-5p
- hsa-miR-92a-3p
- hsa-miR-17-5p
- hsa-miR-452-5p
- hsa-miR-153-3p
- hsa-miR-6736-3p
- hsa-miR-130a-3p
- hsa-miR-490-5p
- hsa-miR-128-3p
- hsa-miR-192-5p
- hsa-miR-92b-3p
- hsa-miR-100-5p
